microRNA set: Granulocytes
Species: Mus musculus
Database: miEAA, miRWalk Organs mature

microRNAs (3):
- mmu-miR-223-3p
- mmu-miR-27a-3p
- mmu-miR-27b-3p
